GO term: retromer complex
Species: Canis lupus familiaris
Database: Gene Ontology annotations
Description: A conserved hetero-pentameric membrane-associated complex involved in retrograde transport from endosomes to the Golgi apparatus. The budding yeast retromer comprises Vps35p, Vps29p, Vps26p, Vps5p, and Vps17p. The mammalian complex shows slight variation in composition compared to yeast, and comprises SNX1 or SNX2, SNX5 or SNX6, VPS26A or VPS26B, VPS29, and VPS35.
Identifier: GO:0030904
Parent terms: is a membrane protein complex; part of endomembrane system
Child terms with annotated genes: retromer, tubulation complex (1); retromer, cargo-selective complex (3)
Aspect: cellular component
Evidence codes: IBA biological aspect of ancestor; IEA electronic annotation

Genes annotated directly (4):
- ANKFY1 (ankyrin repeat and FYVE domain containing 1): colocalizes with, IBA; IEA
- A0A8I3PJ22: part of, IBA
- TBC1D5 (TBC1 domain family member 5): part of, IBA; IEA
- VPS35 (VPS35 retromer complex component): part of, IBA; IEA

Genes annotated directly: part of, IEA (7):
A0A8I3M9M7, A0A8I3S2R9, SNX12, SNX2, SNX3, VPS26B, VPS29

Genes annotated directly: colocalizes with, IEA (6):
- DCTN1 (dynactin subunit 1)
- DENND5A (DENN domain containing 5A)
- MAGEL2 (MAGE family member L2)
- SNX27 (sorting nexin 27)
- SNX8 (sorting nexin 8)
- TRIM27 (tripartite motif containing 27)

Further genes annotated to more specific terms (2):
- SNX32 (sorting nexin 32)
- A0A8I3PEM5
